Organism: Homo sapiens
Source: Probes & Drugs

Targets (6):
- ALDH1A1 (aldehyde dehydrogenase 1 family member A1): biochemical pActivity 4.5
- HPGD (15-hydroxyprostaglandin dehydrogenase): biochemical pActivity 4.75
- MAPT (microtubule associated protein tau): biochemical pActivity 4.85
- NPC1 (NPC intracellular cholesterol transporter 1): biochemical pActivity 6.5
- RAB9A (RAB9A, member RAS oncogene family): biochemical pActivity 5.9
- RORC (RAR related orphan receptor C): biochemical pActivity 5.28

Compound: BUR1
